Organism: Homo sapiens
Source: Harmonizome dataset HPO Gene-Disease Associations
Set type: phenotype
Association: gene-phenotype associations by mapping disease genes to disease phenotypes
Measurement: association by data aggregation

Genes (9):
ADCY5, HINT1, KCNA1, KCNQ2, PNKD, PPP2R2B, PRKCG, SPTBN2, UCHL1

Set: myokymia
Successive and rapid contractions of motor units associated with chronic nerve injury. The discharges arise from the peripheral aspects of regenerating nerves, and clinically impart a nearly continuous undulation of the body surface overlying the muscle. (Human Phenotype Ontology, HP_0002411)
Link: http://compbio.charite.de/hpoweb/showterm?id=HP:0002411
